GO term: 3-beta-hydroxysteroid dehydrogenase (NAD+)/C4-decarboxylase activity
Species: Rattus norvegicus
Database: Gene Ontology annotations
Description: Catalysis of the reaction: a 3-beta-hydroxysteroid-4-alpha-carboxylate + NAD+ = a 3-oxosteroid + CO2 + NADH.
Identifier: GO:0102175
Parent terms: is a 3-beta-hydroxysteroid dehydrogenase [NAD(P)+]/C4-decarboxylase activity
Aspect: molecular function
Evidence codes: IEA electronic annotation; ISO sequence orthology; ISS sequence or structural similarity

Genes annotated directly (1):
- Nsdhl (NAD(P) dependent 3-beta-hydroxysteroid dehydrogenase NSDHL): enables, ISS; IEA; ISO
